Organism: Rattus norvegicus
Source: Alliance of Genome Resources disease annotations
Evidence codes: IEA electronic annotation

Associated genes (1):
- Med12 (mediator complex subunit 12): implicated via orthology, IEA based on MED12 (Hsa)

Disease: syndromic X-linked intellectual disorder Lujan-Fryns-type
A syndromic X-linked intellectual disability that is characterized by a tall, marfanoid stature, distinct facial dysmorphism and behavioral problems and that has material basis in hemizygous mutation in the MED12 gene on chromosome Xq13. Opitz-Kaveggia syndrome is an allelic disorder with an overlapping phenotype.
Identifier: DOID:0080985
Synonyms: Lujan-Fryns syndrome; Lujan syndrome; Marfanoid habitus, mild general hypotonia, hypernasal voice, normal testicular size, and distinct craniofacial anomalies; MRXSLF; syndromic X-linked intellectual developmental disorder, Lujan-Fryns type; X-Linked Intellectual Deficit with Marfanoid Habitus
Parent terms: is a syndromic X-linked intellectual disability; is a X-linked recessive disease; is a Marfan syndrome; is a Craniofacial Abnormalities
